Organism: Homo sapiens
Source: DisGeNET, curated associations
Class: Disease or Syndrome

Associated genes (4):
- TRAF6 (TNF receptor associated factor 6): score 0.30; ORPHANET; 0 papers
- EDAR (ectodysplasin A receptor): score 0.30; ORPHANET; 0 papers
- KDF1 (keratinocyte differentiation factor 1): score 0.30; ORPHANET; 1 papers
- EDARADD (EDAR associated via death domain): score 0.30; ORPHANET; 0 papers

Disease: Autosomal dominant hypohidrotic ectodermal dysplasia syndrome (disorder)
UMLS: C0265331
